Organism: Homo sapiens
Source: Harmonizome dataset Klijn et al., Nat. Biotechnol., 2015 Cell Line Gene CNV Profiles
Set type: cell line
Association: gene-cell line associations by copy number variation of gene across cell lines
Measurement: copy number variation by microarray

High copy number (1642):
CCDC57 CYP2B6 INHBA-AS1 RALGAPA2 LOC440910 SLC16A3 INHBA CD99 CYP2B7P ZMIZ2 PPIA H2AZ2 ABCA17P CEMP1 MIR3178 ATP6V0C CCNF ACAP2 NTN3 AMDHD2 TEDC2 TBC1D24 ANKEF1 MAPK8IP3 SNRPB2
JPT2 MIR3177 ATP13A3-DT CRAMP1 IFT140 LOC100507033 RHOT2 JMJD8 WDR24 FBXL16 STUB1 LMF1 RBFOX1 CIAO3 RHBDL1 CCDC78 GS52 METRN HAGHL ANTKMT SOX8 MSLNL MSLN MIR662 PRR25
GNG13 RPUSD1 CHTF18 UNKL UBE2I GNPTG TSR3 BAIAP3 SSTR5 C1QTNF8 LOC100134368 SSTR5-AS1 MRPL28 PGAP6 LOC100130285 WDR90 LOC100287175 METTL26 MCRIP2 WFIKKN1 ABCA3 RAB11FIP3 NME4 DECR2 MIR5587
LINC00235 CAPN15 RAB40C LOC730183 FBRS SRCAP SETD1A HSD3B7 PHKG2 CFAP119 PRR14 MIR3176 PRR35 PIGQ NHLRC4 CPN1 CTF1 FBXL19-AS1 MIR762 LOC100862671 FBXL19 BCL7C SNORA30 ORAI3 MIR4519
LOC647086 RNF40 ZNF629 TMEM204 TGIF2LX MIR3180-5 MIR4516 MIR1225 MLST8 TSC2 PKD1 CASKIN1 FAM13A NTHL1 UQCC4 NHERF2 RNF151 ZNF598 GFER SNORA64 SNHG9 MSRB1 TBL3 NPW SNORA10
SYNGR3 RPL3L SNORA78 NOXO1 RPS2 NDUFB10 CCDC154 E4F1 SNORD60 SNHG19 TRAF7 RAB26 EME2 MRPS34 NME3 SPSB3 NUBP2 PGP IGFALS HAGH FAHD1 BRICD5 MEIOB LINC00254 RNPS1
SMG1P5 SLX1A-SULT1A3 SLX1A LOC613037 LOC613038 SULT1A3 BOLA2B HS3ST6 MIR4717 MIR3677 MIR940 CORO1A TELO2 PTX4 ECI1 LINC00102 DHRSX ZBED1 DNASE1L2 RPL35A LMLN KCTD13 ASPHD1 DOC2A HIRIP3
TMEM219 TAOK2 INO80E TLCD3B FIMP1 ALDOA PPP4C TBX6 YPEL3 GDPD3 FAM13A-AS1 FAM157A GMNC SNAR-I MAPK3 CLDN1 ERLIN1 ZNF764 ZNF785 ZNF689 ITGAL ZNF747 PKD2 ZNF768 SPP1
HERC5 HERC6 PIGY ZNF688 ZNF48 LOC100506928 MIR4518 SEPHS2 DCTPP1 ZNF771 CD2BP2 TBC1D10B SEPTIN1 MYL11 GPRIN3 CLCN7 HERC3 NAP1L5 RNU6-33P LINC01208 KCNAB1-AS1 OTOR PCDH11X UTS2B STX1B
CCDC50 STX4 PRSS53 ZNF646 VKORC1 ZNF668 TMEM207 ZMAT3 CLDN16 PYDC2 ABCG2 ANKRD18DP OSTN METTL22 LOC100144595 SNCA KCNMB2 LOC100130111 TJP1 PPM1K RYR3 TIGD2 B3GALNT1 PPM1L ARL14
NAALADL2 LINC01014 RPL22L1 EIF5A2 DPH6 LINC00685 PLCXD1 TRIM72 PYDC1 PYCARD FUS PYCARD-AS1 CCNE1 PIK3CA ZNF639 MFN1 ZNF843 COX6A2 ARMC5 ITGAD NAALADL2-AS3 TGFB1I1 SERPINI2 ITGAX SLC5A2
ABAT MIR3942 RUSF1 DPH6-DT ATP13A3 GNB4 CARHSP1 PMM2 TMEM186 BMS1P20 TMEM114 ITGAM DCXR LRRC45 RAC3 ASPSCR1 NOTUM STRA13 RFNG GPS1 DUS1L SNCA-AS1 MIR569 SLC2A2 TMCO5B
GOLIM4 SSR3 SLITRK3 P3H2 LEKR1 SERPINI1 SNHG33 MIR4789 LRRC77P MIR4510 AVEN MMRN1 ANP32AP1 ASMT PRSS36 BCKDK PRSS8 KAT8 PEX5L-AS2 PEX5L KATNBL1 AHSP POM121L1P GGTLC2 MIF
MIF-AS1 MIR650 CSF2RA SPATA16 ZBBX SLC2A11 LOC100507480 CHRM5 PGBD4 EMC7 ZNF70 CHCHD10 C22orf15 MMP11 VPREB3 RGL4 SMARCB1 DERL3 DCUN1D1 ATP11B EMC4 GUSBP11 SNORD1A SNORD1B SNHG16
SOCS3 ST6GALNAC2 SNORD1C PRCD POM121L12 CFAP61 CRLF2 AANAT SPHK1 UBE2O RHBDF2 LHX1 LOC100505824 HYDIN2 NBPF12 AP2M1 ABCF3 ALG3 LOC648691 PRAME YBX3P1 MIR1224 VWA5B2 ECE2 CAMK2N2
CLUHP3 DRICH1 TMC8 PSMD2 LOC100652871 RGS8 IL3RA ZNF280A ASMTL AMELY SLC25A6 ASMTL-AS1 FBXW4P1 FASN IGLL5 IGLC1 AXIN1 KCNAB1 BTG2-DT LOC100132057 LINC01138 MIR5087 BTG2 LINC01353 MXRA7
MIR636 SRSF2 MFSD11 JMJD6 METTL23 PCDH11Y WDR49 TSPY2 TTTY23B FAM197Y9 TTTY7 TTTY1B TTTY21B TTTY8B TTTY2B SNORD66 EIF4G1 DVL3 UBALD2 ST6GALNAC1 IL1RAP CHIT1 PIK3C2B BRINP2 FAM131A
SYNGR2 AFMID BIRC5 TK1 IL40 LINC00278 TGIF2LY MDM4 MGAT5B ZDHHC8BP LOC284648 PRPSAP1 CYGB DMRT3 SOX2 SOX2-OT QRICH2 MIR1286 MIR1263 FMOD ZFY-AS1 LOC728989 ZNF267 RGS16 KRABD5
MCF2L2 TMEM235 IGLL1 RNASEL POTEE G0S2 ZNF280B CSRP1 GPHRB LOC284561 NBPF9 DMRT1 DLG1 DOCK8 CLCN2 PDIA3P1 LOC388882 RGSL1 LINC00977 PPP1R15B PRKAB2 LINC00272 DMRT2 GLUL GNAZ
ELF3 TEDDM1 FMO5 DCUN1D2 AATF CES5AP1 NSUN3 RNPEP ZNF648 KANK1 RPS10P7 EPHB3 TIMM17A VSTM2B EIF2B5 PPFIA4 MYOG SCARNA16 SNHG20 MAP6D1 LAMB3 CHI3L1 ADORA1 MYBPH POLR2H
MIR4260 KDM5B TBL1Y PHLDA3 CHD1L RTN4R TMEM183A TNNI1 PKP1 LAD1 TNNT2 CYB5R1 MIR4448 RSPH14 PROS1 ARL13B STX19 SOX1-OT PARL DHFR2 SOX1 RSRC1 MECOM ADIPOR1 CAMK1G
ABCC5 WIPI1 MIR635 NPL SI NSMCE2 THPO HSD11B1 PCAT6 MGAT4EP LOC148709 LRRC15 CHRD IGFN1 DNMBP-AS1 HTR3D MIR205HG MIR205 MIR2909 ABCC5-AS1 DHX9 GRTP1 ETV6 SDF2L1 CCDC116
CPN2 DDX47 YDJC MIR301B MIR130B SEZ6L2 KCNA6 KLHL6 SHCBP1L ZFY GALNT8 LINC00260 PPIL2 KLHL12 RABIF SNORA77 YEATS2 RALGPS2 TM4SF19 TM4SF19-DYNLT2B ZC3H11A ARSG LAX1 ANGPTL1 YPEL1
RAP2A ZBED6 ATP2B4 LINC00887 TMEM44 HTR3E GBA1 DYNLT2B LOC100286925 TOP3B GP5 TMEM44-AS1 PPM1F APOD LINC01446 UBE2L3 SNAP25-AS1 FAM20A RUSC1 LINC00303 SYT2 DOCK8-AS1 CLK2 ENTREP3 SCAMP3
PKLR HCN3 FDPS RUSC1-AS1 PPP1R12B ZNG1A WASHC1 DDX11L5 FAM138C MIR1302-9 FOXD4 SLC51A SNRPE MIR548AR CDC16 MIR4502 UPF3A OR2S2 CHAMP1 PLD1 HTR3C PPP1R2 ZDHHC19 LGR6 QSOX1
FGF12 NMNAT2 UBE2T MTX1 GBA1LP LOC100510710 PDE4DIP THBS3 PCYT1A STX6 MTFR1 LOC100508227 PDE7A XPR1 DRC9 PRKAR1A RPL13AP20 CD46 PRAMENP MBNL2 MAPK1 FAM163A ARMC1 TNIK PTPN7
BCL6 LOC100131635 GPR37L1 LSG1 VPS8 LINC00885 MIR92B MUC1 LOC100505920 LAMC2 LINC00940 ARL8A IQGAP3 NR5A2 ACACA KLHL24 RTP4 LMNA PTPRVP CLEC20A CAMSAP2 LHX4 COP1 DHX36 TEX35
SEMA4A KCNA1 MIR3121 SLC25A44 FAM43A MASP1 UBXN7 RPL39L RTP2 FLJ23867 PMF1 C1orf220 MRPS14 PMF1-BGLAP IPO5 ACBD6 CCIN TBC1D3 LOC100510707 TBC1D3F GLIPR2 ARPC5 EGFEM1P CLTA TADA2A
C17orf78 LHX4-AS1 APOBEC4 LOC100507391 LOC100507661 PFKFB2 USP13 RECK B3GNT5 VPREB1 APOLD1 RTP1 SMG7-AS1 BORCS5 MEX3A TTC24 ARHGEF26 LOC100507642 MAP3K13 ETV5 LOC440434 INSM1 CACYBP ANKRD10 DNMBP
DUSP16 PITPNC1 DCP1B NAXE HRCT1 SPAAR SLC16A6 LAMC1 GPR19 CACNA2D4 GNE TRIM46 BGLAP SLC2A4RG MAGEF1 PRECSIT ANKRD10-IT1 MIR3658 PCCA-AS1 LIME1 RCSD1 LOC100505710 LOC642846 RAB25 KIAA1614
GGACT LOC100507654 TIPRL ZBTB46 PAQR6 GLMP TMEM79 SMG5 C3orf70 C1orf21 RPRD2 EHHADH-AS1 TBCCD1 CRYGS DNAJB11 VHLL TSACC CCT3 MIR555 DUSP14 NMD3 EHHADH LAMTOR2 OR2AE1 FAM20B
LINC00359 UCK2 GPR149 LASP1NB AMZ2 CREBL2 UBQLN4 GPATCH4 GMEB2 RGL1 SMG7 BCAN ZGPAT NCF2 NMRAL2P NES HAPLN2 IVNS1ABP CR1L BCL2L14 ARFRP1 TNFRSF6B MEF2D PEX5 LRTM2
SST SCARNA3 TRA2B YWHAEP7 LRRC37A11P OXGR1 AHSG LOC100505771 METTL13 GPR161 LINC01299 ACSM4 PI4KAP2 RIMBP3C TMEM191C SFT2D2 TAS2R43 TAS2R30 NTRK1 INSRR ZSCAN25 SMCO1 CD163L1 TOR3A TAS2R42
NCSTN DCAF8 NHLH1 DDX59 TMTC4 ST6GAL1 TMEM225B LOC100129361 RTEL1-TNFRSF6B CR1 LOC220729 MIR613 BDH1 MANSC1 PSMD12 COPA MIR921 RTEL1 TNK2 TNK2-AS1 RNF168 CDKN1B MIR1255B2 LOH12CR2 CLYBL
TBX1 MIR548AQ MIR9-1HG SUMO1P3 IGF2BP2 LOC100287049 PEX19 KCNAB1-AS2 SYNRG TAS2R45 GS1-279B7.1 SEC16B NALCN-AS1 DDX52 PRH1-PRR4 LPP HS6ST3 MIR9-1 CLEC7A GPA33 LOC253573 DCAF6 STMN3 ARL5C MIR614
GPRC5A PLBD1 FLJ42393 OTOL1 PCCA ZIC2 TNFSF4 LOC100128751 ZNF281 LINC00862 C4BPB LPP-AS2 GMPS ATXN7L1 IGF2BP2-AS1 SPTSSB RTL10 LOC100506248 MPZL1 GNB1L GPRC5D LRP6 MIR4306 LAMP3 ZIC5
MPC2 STYXL2 EDEM3 SGK3 FETUB MIR4761 ARVCF RARRES1 COMT HRG TMEM41A C8orf44-SGK3 CYP3A4 TAS2R46 RNF2 PBX1 PRB2 UCKL1 ADCY10 KIF14 UCKL1-AS1 PZP2P MIR1244-3 LINC00987 TAS2R31
LIPH FBXO47 PRB3 MME VXN CRABP2 PTTG3P FAM78B PLCH1 KRTCAP2 TXNRD2 LOC100129516 VCPIP1 RASAL2-AS1 PEAR1 LRRC52 RC3H1 C8orf44 TRMT1L MIR4501 LINC00626 MYBL1 MIR647 MIR1914 SH2D2A
TPD52L2 ABHD16B C20orf181 MRPL24 SCHIP1 LOC730102 TANGO2 IMMP2L ABL2 DNAJC5 MIR941-3 MIR941-2 MIR941-1 MIR941-4 HNF1B CR2 LOC400794 HIC2 ANKRD36BP1 PLXDC1 PRCC SWT1 MIR3618 MIR1306 MIR185
MAP2K6 HELZ HES1 HDGF RNF113B MIR3170 COLGALT2 RUBCN SENP2 ARHGEF26-AS1 FMO3 XXYLT1 LOC100131347 TAS2R68P SAMD10 CLEC1A ETV3L PRPF6 VANGL2 LRRC71 DOCK4 CYCSP52 ETV3 LINC00624 IQCJ-SCHIP1
MIR548D2 MIR548AA2 C4BPA RPL19 CYP3A43 MIR765 CYP3A5 CACNB1 ZNF512B RHBG MROH9 FGF14-IT1 TDRD5 TNFSF18 MAEL ADIPOR2 PRPF3 LOC374443 SLC33A1 CD163 YTHDF1 TSEN15 DPM3 NRROS DPT
MIR124-3 LOC100287290 MIR922 ILDR2 CD247 SERPINC1 PRRX1 CYP3A7-CYP3A51P CYP3A7 SOAT1 ATF7IP LOC100127910 SSR2 FGF14 MGST3 ARPC1A SLC15A1 MYH16 PRDX6 SLC50A1 TAS2R19 RIMBP3B STAC2 MIR15B TRIM59
MIR16-2 TOR1AIP2 SMC4 LOC100505918 TM9SF2 C17orf58 METTL25B HELZ2 CD55 PRB1 MLANA MISO1 DUSP23 FCRL6 IFT80 KCNQ2 STYK1 B4GALNT3 MAGOHB NIBAN1 MIR4797 DGCR8 DOCK9 USP41P TFRC
LOC647323 PIGM ISG20L2 DPPA2P3 RGS2 CEP350 SNORD47 SNORD81 SNORD80 ZBTB37 SNORD79 GAS5-AS1 C3orf80 SYPL1 RABGAP1L SNORD44 GAS5 SNORD77 SNORD74 SNORD75 SNORD78 SNORD76 MIR4424 LOC100505902 AXDND1
LAMB1 TOR1AIP1 TMEM191B RIMBP3 PI4KAP1 LOC729461 FAM230B MIR557 PHTF2 HSD17B7 XCL1 XCL2 LRRN3 CCDC77 ARHGEF11 MYT1 LMX1A NUDT4B NOTCH2NLA DARS2 FBXL20 DGCR6L RXRG SLAMF8 SCYL3
TBX19 PTK6 LINC01252 PPDPF LOC100505795 LAMP1 RASAL2 IL12A DNAJC2 NDUFA9 H2BC21 H2AC21 H2AC20 FMO6P FASLG DAOA-AS1 KLRA1P LOC100506023 CD69 SUCO FIRRM SDHAP1 MCCC1 MIR550A1 ZNRF2
MIR550B1 TAGLN2 IGSF9 DKFZP586I1420 H3C13 H3C14 H4C14 H2AC18 CLEC2D CFAP45 NPHS2 H2BC20P H3C15 H4C15 H2AC19 SV2A FLG BOLA1 MTMR11 SF3B4 ATP6V1G3 LINC01133 DAOA PMPCB GPR52
FBXL14 SLAMF9 DENND1B GFM1 FNDC11 SNHG28 LOC440461 CREG1 VSIG8 SCRN1 PYGO2 SHC1 CKS1B MIR4258 PBXIP1 FBXO45 WDR53 DOCK4-AS1 LXN MIR3919 LENEP FLAD1 DDR2 TMEM60 CLDN11
H2BC18 PTPRC YBX3 BIVM-ERCC5 NALCN MIR3609 DNM3 ARHGEF2 PMVK NBPF10 LRCH3 PRR4 RANBP6 MIR4665 TAS2R10 NAPEPLD ZBTB7B FGF14-AS2 BIVM TRRAP CRB1 BPTF NOL11 CLEC9A PRH1
SNORA38B TMEM130 TAS2R13 MIR623 FKSG29 RGS1 PRH2 ERC1 CTSS DCST2 TAS2R20 SRMS SLAMF7 LHX9 TAS2R50 CLEC2B TAS2R14 FCGR1A LINC01176 EFCAB10 MIR199A2 RPL19P12 METTL21EP EFNA1 MED1
PSMC2 POM121L8P MIR214 DNM3OS MIR3120 MR1 CLECL1 CLEC2A LOC100506159 IQCJ KLRC4-KLRK1 KLRK1 MIR28 TMCO1 KLRC3 KLRC2 KLRC4 LOC100147773 KLRF2 DPY19L2P2 MIR2681 ERCC5 MB21D2 IFRD1 MIR3649
METTL18 RINT1 BRD10 CDHR3 NANOG NANOGNB NTMT2 MIR3119-1 MIR3119-2 TADA1 KIFAP3 KPNA4 TP63 ERMP1 FYTTD1 RGS13 UBAC2 PTGS2 KLRF1 RPL13AP17 TAS2R7 PRB4 CFAP126 GPR183 TAS2R8
TAS2R9 KLRD1 TRMT2A LOC100132705 LRRC74BNL RANBP1 OCM2 MIR4705 FNDC3B GLRX2 RO60 UCHL5 RNU6-83P DNAJC19 LINC00578 SLAMF6 UBE2Q1 FXR1 FMO9P PCMTD2 SEPTIN14P20 ADIPOQ KLHL22 KPNA7 ADIPOQ-AS1
NINJ2 ZNF74 SCARF2 MAGI2-AS2 CLEC4C CRKL KDM5A LHFPL3 MIR4426 PRRC2C DLD ACKR1 DCST1 GRB10 LOC100505666 PLEKHA8 SLC26A5 ATP13A5 GDF3 LY9 LOC440700 PUS7 LOC100507537 DLG1-AS1 MGC2889
WNT5B KLRC1 AIFM3 VAMP4 APOBEC1 MIR1278 DLX5 UBAC2-AS1 CHRNA4 MIR1295A MIR1295B RIC1 GOLPH3L LOC100128164 SEC62 C20orf204 MED15 GGT2P GPR18 RXFP4 LINC00460 LAMB4 CDC73 DLX6 KPNA2
PLAAT1 LOC100130219 POU2F1 WNK1 S100A4 S100A3 S100A2 TTTY12 POGK CHRNB2 MAGI2-AS3 CCDC39 SLC10A2 CLEC12B CLEC12A SLC7A14 CADM3-AS1 ITGBL1 MGC72080 CLEC1B TBL1XR1 MIR4735 SCARNA7 C1orf105 ABCA9
ZDHHC8 LOC100506236 LZTR1 MFSD1 S100A5 SHOX2 EFNA3 ATP13A4 LOC100049716 TIPARP-AS1 C1orf53 KIRREL1 FKBP14 ZBTB41 MYOC LINC01142 SMURF1 CCNL1 P2RX6 CD244 KNG1 RAD52 THAP7 THAP7-AS1 SLC7A4
ADAM15 LOC100505991 NKAIN4 FLJ16779 P2RX6P S100A6 MIR4326 ARFGAP1 NAMPT MIR649 WIPF3 CFH LRRC74B CACNA2D1 FBXL13 NFE4 LRRC17 TTTY16 S100A16 LINC00942 PIGC LINC00674 PDC CADM3 ARMC10
LINC00881 EFNA4 FLJ46066 BIRC7 MIR3196 DPPA3 CD84 B3GALT2 FMO4 FMO1 TTTY18 TTTY19 CEP19 TOP1P1 BRINP3 KMT2E-AS1 SELP SLAMF1 SNAP29 SAMD7 MELTF OR10J1 PAK2 PRKY SNORA81
SNORA4 RFC4 SNORA63 MIR1248 EIF4A2 SNORD2 SLC9C2 MIR3686 SOX18 MLF1 BCR SELL SELE DNAJC5B SLC25A13 HORMAD1 MIR181B1 MIR181A1 FMO2 KIRREL1-IT1 GRM3 OLFML2B CCNQP1 PCLO PI4KA
SERPIND1 ATP1B1 LOC646268 GORAB ALDH9A1 TCEA2 CD1A MIR181A1HG CD48 S100A14 TPP2 LINC00880 S100A13 NEK7 S100A1 LOC730159 S100A7 NRCAM LIG4 ABHD13 AIM2 DERA SDHAF3 CD1C TPRG1
GPR160 ANKRD45 DLX6-AS1 PTPRO LINC00886 RGS19 PA2G4P4 POGLUT2 ADAR USF1 ITLN2 CENPL COBL COL20A1 LOC388849 MELTF-AS1 LINC01004 SLC66A1LP LKAAEAR1 OPRL1 NPBWR2 OCLM TIPARP BCHE MIR148A
RNU6-42P MIR591 ABCA10 SRPK2 ZNF277 BCRP2 PCP4L1 MIR4524B MIR4524A ITLN1 OPA1-AS1 PIGX TEX30 OPA1 ARPC1B LINC00343 TPRG1-AS2 S100A7P3 S100A7A S100A8 FCER1A OR10J3 DDC-AS1 KLHL20 LOC100505609
STRAP LINC01559 LRRC31 SMIM30 LRRIQ4 SLC26A3 ILF2 CHTOP SNAPIN F11R SKIL MIR5692A2 MIR5692A1 MIR5692C2 SEM1 EIF3IP1 CFHR3 EEF1A2 PLA2G4A TSTD1 NCBP2AS2 PIGZ S100A12 KMT2E EPS8
CD1D CD36 TMEM212 METTL21C ABCA6 TTC14 HAR1A NCBP2 VEPH1 OTUD7B CFHR1 HGF CPVL SENP5 CCDC181 FLJ20712 BLZF1 ASPM SAMD8 LHFPL3-AS1 CTTNBP2 ZNF804B LRTM3 PRKCI ABCA8
RERGL LSMEM1 LHFPL3-AS2 IFI16 UAP1 LRRC34 CFHR5 TMEM168 ELAPOR2 DYNC1I1 SAMTOR MGST1 NDUFB5 CD1E CD1B NOS1AP SKP1P2

Gene list: NCI-H810
disease: large cell; neuroendocrine; carcinoma; non-small cell lung cancer (Cell Line Ontology, CLO_0008117)
